# apoptotic process in response to mitochondrial fragmentation

Organism: Homo sapiens
Source: Gene Ontology annotations
Aspect: biological process
Evidence codes: IDA direct assay

Any apoptotic process that occurs as a result of mitochondrial fragmentation.

Genes annotated directly (1):
- BNIP1 (BCL2 interacting protein 1): involved in, IDA PMID:29222049

Identifier: GO:0140208
Synonyms: apoptosis in response to mitochondrial fragmentation
Parent terms: is a apoptotic process
